Organism: Mus musculus
Source: Mouse Genome Informatics, Mammalian Phenotype annotations of single-gene genotypes

Genes whose perturbation gives this phenotype (1):
- Cd36 (CD36 molecule): Cd36<obl>/Cd36<obl> PMID:15690042

Phenotype: ocular pterygium
abnormal mass of hypertrophied bulbar subconjunctival tissue arising from the conjunctiva of the inner corner of the eye that obstructs vision by growing over the cornea towards the pupil
Identifier: MP:0003664
Synonyms: Surfer's eye; web eye
Parent terms: is a abnormal conjunctiva morphology
